MSaapppp
Caenorhabditis elegans, WormBase anatomy annotations

embryonic cell

Identifier: WBbt:0005993
Parent terms: is a embryonic cell

Genes expressed here (2):
- egl-18 (Putative transcription factor egl-18): WBPaper00004833
- elt-6 (Transcription factor elt-6): WBPaper00004833
